Organism: Gallus gallus
Source: Gene Ontology annotations
Aspect: molecular function
Evidence codes: IBA biological aspect of ancestor; IEA electronic annotation

Genes annotated directly (3):
- GLA (galactosidase alpha): enables, IEA; IBA
- MYORG (myogenesis regulating glycosidase): enables, IEA
- NAGA (alpha-N-acetylgalactosaminidase): enables, IBA

GO term: alpha-galactosidase activity
Catalysis of the hydrolysis of terminal, non-reducing alpha-D-galactose residues in alpha-D-galactosides, including galactose oligosaccharides, galactomannans and galactolipids.
Identifier: GO:0004557
Synonyms: melibiase activity
Parent terms: is a galactosidase activity
